# positive regulation of fatty acid biosynthetic process

Organism: Mus musculus
Source: Gene Ontology annotations
Aspect: biological process
Evidence codes: IEA electronic annotation; IMP mutant phenotype; ISO sequence orthology; TAS traceable author statement

Any process that activates or increases the frequency, rate or extent of the chemical reactions and pathways resulting in the formation of fatty acids.

Genes annotated directly (10):
- Agt (angiotensinogen): acts upstream of or within, IMP PMID:11606482
- Gpihbp1 (GPI-anchored HDL-binding protein 1): involved in, ISO
- Hnf4a (hepatic nuclear factor 4, alpha): involved in, ISO
- Mid1ip1 (Mid1 interacting protein 1 (gastrulation specific G12-like (zebrafish))): involved in, IMP PMID:20457939
- Mlxipl (MLX interacting protein-like): involved in, IMP PMID:15118080
- Nr1h2 (nuclear receptor subfamily 1, group H, member 2): acts upstream of, ISO
- Nr1h3 (nuclear receptor subfamily 1, group H, member 3): acts upstream of, ISO
- Rgn (regucalcin): involved in, ISO
- Slc45a3 (solute carrier family 45, member 3): involved in, IMP (occurs in adipocyte) PMID:22521588
- Srebf1 (sterol regulatory element binding transcription factor 1): involved in, TAS PMID:11090130

Genes annotated directly: involved in, IEA; ISO (7):
- Elovl5 (ELOVL fatty acid elongase 5)
- Kat2b (K(lysine) acetyltransferase 2B)
- Lpgat1 (lysophosphatidylglycerol acyltransferase 1)
- Apoa5 (apolipoprotein A-V)
- Apoa4 (apolipoprotein A-IV)
- Apoc2 (apolipoprotein C2)
- Sirt2 (sirtuin 2)

Further genes annotated to more specific terms (14):
- Ptgs2 (prostaglandin-endoperoxide synthase 2)
- Abcd1 (ATP-binding cassette, sub-family D member 1)
- Edn1 (endothelin 1)
- Cd74 (CD74 antigen (invariant polypeptide of major histocompatibility complex, class II antigen-associated))
- Pla2g4a (phospholipase A2, group IVA (cytosolic, calcium-dependent))
- Abcd2 (ATP-binding cassette, sub-family D member 2)
- Mapk9 (mitogen-activated protein kinase 9)
- Avp (arginine vasopressin)
- Il1b (interleukin 1 beta)
- Edn2 (endothelin 2)
- Anxa1 (annexin A1)
- Avpr1a (arginine vasopressin receptor 1A)
- Plaa (phospholipase A2, activating protein)
- Pla2g3 (phospholipase A2, group III)

Identifier: GO:0045723
Synonyms: positive regulation of fatty acid anabolism; positive regulation of fatty acid biosynthesis; positive regulation of fatty acid formation; positive regulation of fatty acid synthesis; up regulation of fatty acid biosynthetic process; up-regulation of fatty acid biosynthetic process
Parent terms: is a regulation of fatty acid biosynthetic process; is a positive regulation of fatty acid metabolic process; is a positive regulation of lipid biosynthetic process
Regulates: positively regulates fatty acid biosynthetic process
Child terms with annotated genes: positive regulation of unsaturated fatty acid biosynthetic process (14)
